# MP:0001957 apnea

Organism: Mus musculus
Source: Enrichr library MGI Mammalian Phenotype 2017
Set type: genes associated with a phenotype

Genes (23):
Adk, Alk, Alpl, Chrnb2, Cpeb2, Dhcr7, Dscam, Gphn, Gpr4, Gsx2, Jak1, Kcna2, Kcnn3, Mafb, Mecp2, Nalcn, Ndufs4, Phox2b, Scn10a, Six1, Slc5a3, Slc6a9, Tlx3
